Set: MP:0000005 increased brown adipose tissue amount
Species: Mus musculus
Database: Enrichr library MGI Mammalian Phenotype 2017
Set type: genes associated with a phenotype

Genes (30):
Nos3, Sim1, a, Adipor1, Lep, Ucp1, Ryr1, Fgf21, Kl, Brs3, Hrh1, Bscl2, Cdkn1b, C3, Cav1, Camkk2, Gnas, Lepr, Cacna1s, Kdm3a, Opa3, Cdkn1a, Bbs1, Foxc2, Gpr68,
Hdc, Cebpa, Grm1, Npy6r, CSHL1
